# Fs(2)Ket (Female sterile (2) Ketel)

Organism: Drosophila melanogaster
Source: TFLink, small- and large-scale evidence

Targets (2):
- Cf2 (Chorion factor 2)
- Cp15 (Chorion protein 15)
